Organism: Mus musculus
Source: miRecords validated targets

Validated targets (1):
- Dkk-1: PMID 19628328

microRNA: mmu-miR-292-3p
